Gene set: embelin
Species: Homo sapiens
Database: Harmonizome dataset CTD Gene-Chemical Interactions
Description: A hydroxybenzoquinone that is 1,4-benzoquinone substituted by hydroxy groups at positions 2 and 5 and an undecyl group at position 3. Isolated from, Lysimachia punctata and Embelia ribes, it exhibits antimicrobial, antineoplastic and inhibitory activity towards hepatitis C protease. (Chemical Entities of Biological Interest Ontology, CHEBI_4778)
Link: http://ctdbase.org/detail.go?type=chem&acc=C010945
Set type: chemical
Association: gene-chemical associations by manual literature curation
Measurement: association by literature curation

Genes (25):
CCND1, CDK6, CDK2, MKI67, PARP1, PCNA, GLI1, SNAI1, SNAI2, CASP3, VEGFA, CXCL8, BCL2, TNFRSF10B, TNFRSF10A, BAX, GLI2, KDR, MMP2, MMP9, XIAP, CDH1, PTGS2, ZEB1, AKT1
